Organism: Macaca mulatta
Source: Gene Ontology annotations
Aspect: biological process
Evidence codes: IEA electronic annotation

Genes annotated directly: involved in, IEA (5):
- CLNK (cytokine dependent hematopoietic cell linker)
- CD226 (CD226 molecule)
- CD160 (CD160 molecule)
- MAMU-F (major histocompatibility complex, class I, F)
- MAMU-E (major histocompatibility complex, class I, E)

GO term: positive regulation of natural killer cell cytokine production
Any process that activates or increases the frequency, rate, or extent of natural killer cell cytokine production.
Identifier: GO:0002729
Synonyms: positive regulation of NK cell cytokine production; up regulation of natural killer cell cytokine production; up-regulation of natural killer cell cytokine production; upregulation of natural killer cell cytokine production
Parent terms: is a positive regulation of natural killer cell mediated immunity; is a positive regulation of cytokine production involved in immune response; is a regulation of natural killer cell cytokine production
Regulates: positively regulates natural killer cell cytokine production
